Organism: Bos taurus
Source: Gene Ontology annotations
Aspect: biological process
Evidence codes: IBA biological aspect of ancestor; IEA electronic annotation; ISS sequence or structural similarity

Genes annotated directly (5):
- GHRL (ghrelin and obestatin prepropeptide): involved in, ISS
- IL10 (interleukin 10): involved in, IEA; ISS
- BPI (bactericidal permeability increasing protein): involved in, IBA
- NMB (neuromedin B): involved in, IEA; ISS
- ZC3H12A (zinc finger CCCH-type containing 12A): involved in, ISS; IEA

Genes annotated directly: involved in, IEA (14):
- C1QTNF3 (C1q and TNF related 3)
- TNFAIP3 (TNF alpha induced protein 3)
- FOXJ1 (forkhead box J1)
- ELF4 (E74 like ETS transcription factor 4)
- NLRC3 (NLR family CARD domain containing 3)
- IL27RA (interleukin 27 receptor subunit alpha)
- SOCS5 (suppressor of cytokine signaling 5)
- NCKAP1L (NCK associated protein 1 like)
- IRAK3 (interleukin 1 receptor associated kinase 3)
- ARRB2 (arrestin beta 2)
- PTPN22 (protein tyrosine phosphatase non-receptor type 22)
- NR1H4 (nuclear receptor subfamily 1 group H member 4)
- GBA1 (glucosylceramidase beta 1)
- NMBR (neuromedin B receptor)

GO term: negative regulation of interleukin-6 production
Any process that stops, prevents, or reduces the frequency, rate, or extent of interleukin-6 production.
Identifier: GO:0032715
Synonyms: down regulation of interleukin-6 production; down-regulation of interleukin-6 production; downregulation of interleukin-6 production; negative regulation of IL-6 production
Parent terms: is a negative regulation of cytokine production; is a regulation of interleukin-6 production
Regulates: negatively regulates interleukin-6 production
